Organism: Homo sapiens
Source: Harmonizome dataset COMPARTMENTS Curated Protein Localization Evidence Scores
Set type: cellular component
Association: protein-cellular component associations by integrating evidence from manual literature curation
Measurement: association by literature curation

Genes (36):
- MAP10 (microtubule associated protein 10)
- CENPE (centromere protein E)
- SPAG5 (sperm associated antigen 5)
- KIF23 (kinesin family member 23)
- MAD1L1 (mitotic arrest deficient 1 like 1)
- KNSTRN (kinetochore localized astrin (SPAG5) binding protein)
- SIRT2 (sirtuin 2)
- CDC42 (cell division cycle 42)
- PKP4 (plakophilin 4)
- RACGAP1 (Rac GTPase activating protein 1)
- ECT2 (epithelial cell transforming 2)
- NTRK1 (neurotrophic receptor tyrosine kinase 1)
- MAK (male germ cell associated kinase)
- CDK1 (cyclin dependent kinase 1)
- TPR (translocated promoter region, nuclear basket protein)
- KLHL22 (kelch like family member 22)
- PKHD1 (PKHD1 ciliary IPT domain containing fibrocystin/polyductin)
- PARD3 (par-3 family cell polarity regulator)
- MAD2L1P1 (mitotic arrest deficient 2 like 1 pseudogene 1)
- ATAT1 (alpha tubulin acetyltransferase 1)
- DYNLL1 (dynein light chain LC8-type 1)
- MAD2L1 (mitotic arrest deficient 2 like 1)
- MAP4 (microtubule associated protein 4)
- GEM (GTP binding protein overexpressed in skeletal muscle)
- OR2A4 (olfactory receptor family 2 subfamily A member 4)
- MAPK1 (mitogen-activated protein kinase 1)
- DIAPH1 (diaphanous related formin 1)
- PKD2 (polycystin 2, transient receptor potential cation channel)
- RCC2 (regulator of chromosome condensation 2)
- EML4 (EMAP like 4)
- MAP9 (microtubule associated protein 9)
- TADA3 (transcriptional adaptor 3)
- YEATS2 (YEATS domain containing 2)
- AURKA (aurora kinase A)
- CTTN (cortactin)
- KAT2A (lysine acetyltransferase 2A)

Gene set: mitotic spindle
A spindle that forms as part of mitosis. Mitotic and meiotic spindles contain distinctive complements of proteins associated with microtubules. (Gene Ontology, GO_0072686)
